# mediodorsal nucleus

Organism: Mus musculus (genes given as human orthologs)
Source: Harmonizome dataset Allen Brain Atlas Adult Mouse Brain Tissue Gene Expression Profiles
Set type: tissue
Association: gene-tissue associations by differential expression of gene across tissues
Measurement: gene expression by in situ hybridization

High expression (635):
RBMS1, NTNG1, CENPI, RCSD1, TLK2, CREG1, CNTN4, PCDHA5, GKN2, DLC1, ZAP70, GSS, OR4C3, RASL11A, GSTO2, MRGBP, RAD50, SEPTIN10, EML1, SUB1, DIXDC1, DDAH1, TEKTL1, RAB3C, UNC80,
ATF4, ENDOU, ZMAT4, ESYT2, ASF1A, TEX47, KCNC2, PMVK, OXSR1, SLITRK6, LRTM2, KCNJ12, AGFG1, HRH3, SPSB3, SCAI, SNX29, ERO1B, TLN2, SHC3, MRPS28, BMERB1, CXCL6, ADAMTS15, MB21D2,
GRM1, GABBR2, AFAP1, ZBP1, STARD6, NANOS3, ZNF579, TOGARAM2, RNF220, LYPD8, CLMN, ZDHHC22, TAF1, CDAN1, HJV, RORA, CCDC28A, ATP10A, SLC35E2B, TMEM150A, GPR153, OSBPL5, PTPN4, LYPD6, IRAG1,
HDAC9, PLGRKT, NDC80, EPHA1, TTC19, OLR1, PDP1, AVPI1, SLC23A2, MCUB, OR14J1, FLNB, GTF2IRD1, ANKRD34C, MAP3K8, SNTB1, PLEKHG1, TRPM6, ARL3, OPRM1, XYLT2, CACNA1C, PAXX, ABHD12B, SAYSD1,
LEF1, OFD1, MYO3B, IFNB1, OGG1, PTPN3, CACNA1G, XKR9, SNX31, ADARB1, ANAPC7, GDF11, MGST2, BMAL1, CTNNBIP1, RAMP3, IGF1R, NSMF, ARHGEF5, GPR4, GABRB2, NDUFA10, ADGRA1, HSPBAP1, COL12A1,
TTC5, MICAL3, SYT9, PLCB4, NIN, ELF1, CCDC134, CCDC136, C4orf50, GALK2, DUS4L, SAMD5, SDK2, ATP11A, MOSPD2, GRID2IP, SHC1, SCARF1, LSM6, OXR1, GABRA4, CDKL1, PHKA2, IL15RA, INPP5A,
CACNA1B, ZDHHC17, PRKCH, RBM45, LHFPL6, SHISA9, GPR12, MTHFS, NECAB1, MYO5C, PTPN14, COL25A1, FABP1, DHX35, TCF7L2, ST6GALNAC3, VGLL2, NXT1, HOOK1, SHISAL1, MYO1B, CWH43, MIF4GD, KLF6, FRYL,
BPIFB4, GCAT, KPNA2, VANGL1, GASK1A, SLC7A13, SLC29A1, SPTAN1, SLC17A6, NEK1, INPP4B, CHST10, B4GALT5, SECISBP2L, L1CAM, ITGBL1, CLVS1, PRKCD, MARCO, STX5, ORC2, RYBP, AMOTL1, PSTPIP1, TECTA,
KLK10, SH3D19, SCAND1, MRPS7, OC90, ZNF423, UROS, ZMYND19, ZCCHC3, TNFRSF10A, GRB14, NT5DC3, PHLPP1, ZNF428, PPP4R4, CPNE7, PCP4, PRKG2, GPR151, EXOC3L4, NMNAT2, SERPINB4, PEAK1, CTNNB1, AOC3,
AVPR2, TMEM258, LRRTM1, C11orf65, RIMS3, NKAPD1, GDPD5, CEND1, ARID5B, WRAP73, CRYBG1, CTNND1, AKR1E2, LTN1, DDHD1, EPS8L2, MAOB, ZDHHC11, CHST11, JADE3, CYP46A1, SERBP1, HENMT1, SMAD2, SLFN12L,
RIT1, SMAD1, XRRA1, SPTLC2, AMT, ATOSB, ABHD13, FHDC1, HMMR, PKMYT1, MYO5A, GPC1, PIK3C3, POU5F2, NEB, NOPCHAP1, ELMO1, PROX1, NAPSA, THSD7B, PROS1, STOX2, CHRNA4, TAFA4, ADARB2,
SHOX2, RCAN2, NFATC1, MGST3, NPHS1, FRAS1, VWC2, IYD, GBX2, GRK3, ASB10, SUCO, SLC6A7, RBFOX1, UTP14C, ABHD16B, C1QTNF7, NRIP3, TMEM131, ADGRF1, PARD6A, SLITRK3, BOK, PGK2, CTRC,
AKAP13, RHOC, SCGB1A1, NDOR1, METTL8, EXOC1, IRS2, APIP, CAPN10, GPAT2, FHOD3, KCNN4, KRT1, FAM20A, TIMP3, TUBB3, PRELID1, CASP2, SLC25A37, MEOX2, CNNM1, FAM185A, MBIP, TSPAN4, IQCE,
C11orf87, ZWILCH, ZNF804A, RAB37, GNA13, TUBGCP5, STYXL2, ZNF18, BOD1L1, TTC24, ARSJ, CCDC18, TMPRSS15, OSBPL3, TXNDC8, ABCA12, DNAJC6, KCNA4, C1QTNF6, LAMC3, PARP1, TSPAN14, EPHA8, SLC28A1, TOX3,
PRC1, PPARD, EPB41L4B, NEK6, APBB2, AJUBA, IAH1, SLC24A3, REV1, GBA2, EHBP1, GABRD, BCCIP, SYT7, ZFHX3, TNFRSF18, PLPP4, LIN37, ARL14EP, CNOT11, DEPDC5, OR6A2, HOATZ, HIP1R, TAS2R13,
CACNG5, UQCC2, IL1RAP, ADAMTS19, PALM2AKAP2, RHOBTB3, KCNJ9, CAPN13, IRF8, HS6ST1, STUM, KDM3B, SLC1A5, STOX1, GJC1, RGS16, GALNT17, CDYL, CDKL5, BLTP3B, MRPL49, WNT5B, OR6N1, RNF145, APOL6,
CERS4, LRRC7, PDCD1, NR3C1, C8G, TOX, ZFAND6, GNB3, PRP4K, RAB4A, RAB11A, TBC1D2B, C2CD2, ME1, PAX1, LMNTD2, ZNF658, GOT2, OXCT1, ZC3H12A, FAM20C, TMEM163, ZRANB1, TINAG, FABP3,
PANK1, SLC10A5, KLHL11, RREB1, MMP10, POLR2A, LY6G6C, RNF6, DRC4, C16orf96, SYP, TTC14, PAMR1, DLGAP4, PRKDC, CD3D, CENPK, EML3, SLC7A8, FERMT3, SERGEF, EGR4, CYYR1, UBE2E1, FGF7,
SNAPC3, FOXA2, NSMCE2, SLC29A2, HSPH1, TLR9, TUBGCP6, ABCC5, ZNF473, ACSL3, GTSF1, OR4D5, NDRG4, UCHL1, FFAR2, IL5, CD47, HAUS1, FGF17, TLCD4, RIMS1, AKAP10, PEPD, TRAF3IP2, UBE2E3,
TEKT5, TBK1, ZFX, SCN2B, TBC1D25, IQUB, SGIP1, ST6GALNAC1, SPEM2, SOCS6, ETS1, RAB33A, VWA3B, AXIN2, RHBDD3, AMTN, FBXO36, AGRN, MRPL9, TANC1, IFT57, ARHGEF40, FBXW11, TGDS, ADRA2B,
TBCK, USP15, CLASP2, CREBBP, LPAR6, SCUBE2, YBEY, SNX7, RIMS2, RABEPK, TMEM186, ADAMTS17, CALR3, ASGR2, DYNC1LI1, CYRIA, HES3, PCSK9, PPP2R5D, TGFB1, BBS9, SEMA4G, SLC51B, COL2A1, PRKCQ,
TAGAP, PAQR8, CACNB2, RHOU, GBX1, FAM110B, LHFPL3, AP2A2, RFLNB, THY1, TRPC3, CHST6, GRK5, SIK3, WNK2, DYNC2I1, IMP4, LOC102288414, CNKSR3, NSF, SRPX2, ATP11C, MIMS2, BRDT, CR1L,
TMEM127, HEXIM1, EIF4E2, RRM2, MVD, CYLD, GRM4, SHANK3, RGS11, CHST2, RUFY2, BRMS1L, ATG4B, OSMR, CYP17A1, PGK1, PAPPA2, RDH16, ADAMTS3, ZC2HC1B, LARS2, GLI2, GCKR, CCL4, SFXN2,
TEX38, TNNT1, LONP1, EXTL3, PTP4A3, GPR179, BACE2, MITF, GGT7, TIAM1, FAR2, CRB1, NDFIP1, DNAJC13, EPO, REEP4, MEDAG, TMEM150C, TMEM236, RASSF3, BLOC1S1, SLC1A2, NOD2, TENT5D, WDR91,
PTPRN2, GPR132, SMIM20, MGAT5B, ADAMTSL2, SRRM4, ENOX1, CPSF1, TRPM2, GBE1, SRXN1, TPD52, NHERF1, PRDX4, PIGY, LOXL2, PHF7, FAM181B, SLCO1A2, ANKRD52, TSPEAR, NT5E, CLPX, ACAD11, LRRN2,
C8orf76, NEURL2, CHML, PPP2CB, GALR2, MICAL2, PHACTR4, BSN, NCOA3, F2R

Low expression (450):
BUB1, MTHFD2, DCAF17, RABL3, NAT2, MCEMP1, SSBP2, NRAP, PP2D1, SLC32A1, KCNIP1, COL6A1, INHBC, GMFB, TMEM52B, SLC26A8, BEST2, IZUMO1R, GZMH, TAF4B, MUC6, ACTC1, KCNV2, PDIA3, CCDC39,
ZBTB39, PENK, FBN1, MAPRE1, LCA5L, SCG3, GAD1, IPMK, SGCD, PKIG, KCNC4, B4GALT6, RBMX2, LAMP5, RPS19, CPA1, SERPINI1, SOCS5, TAX1BP1, VAMP4, UGP2, BRD8, KRT7, KIFC1, OTUD6B,
AP1G2, PAX9, SRGAP3, ZG16, MED9, INTS7, MFSD2B, PHACTR1, SLA, LAMTOR1, LRRC8E, GLDN, IGSF3, ASPHD2, PFKFB3, PARM1, MTERF2, CABP7, GPR85, EPB41L1, MCRIP2, ACKR1, GAD2, CIP2A, NRXN1,
SLC19A2, DCBLD1, NFXL1, PRSS12, WSCD2, ATP13A3, RBCK1, DHRS7, TRAPPC2L, SLC5A11, NCR1, DNAJB12, RBBP8, NGEF, SOAT2, PIPOX, LXN, SMIM19, TMEM218, CLIP4, LMO2, LSM2, BRICD5, HPCA, ZNF420,
ADAM33, DPPA5, HTRA1, RCAN1, SLC31A2, KRTAP13-2, TMPRSS6, VANGL2, ZDHHC13, TLE3, SLC10A6, ADRA1A, STAC2, CYP39A1, ZFYVE26, ARHGAP22, GOLGA7B, TMPRSS11D, AGTR1, GRXCR2, CMTM3, FOSL2, NSMCE1, ILF2, RYR2,
NCCRP1, NEGR1, TGM6, GMPPB, KCNK13, GNAZ, GMDS, MCM3AP, RAX, PAPOLA, SIRPB1, PCSK1, ACTR3, CBX3, CLU, CPLX4, MZB1, ART4, ADA, FHL5, C17orf67, USP51, TAS2R40, GORASP1, PKP3,
ELMOD1, TNPO1, ATL2, ANO9, CCL2, GARIN1B, XK, PSENEN, GLIS2, CRHR1, CAMK2G, ITPKC, CYGB, ADRA2A, PRMT2IP, CHST15, NFIB, ARL11, DKKL1, NAA60, GSE1, MBNL3, PRMT9, BATF3, DLG2,
DEPDC1B, ZNF583, DGKD, SFRP1, SERPINA3, NLRP3, PINX1, PFN2, TRIM2, VGLL4, CDKN2C, TPP1, ARHGEF12, ITFG1, LPP, SLC35B2, RELN, SLC16A14, DET1, STK40, SGPP1, RNASE4, MEX3A, SIPA1L1, SF3B4,
FAM90A1, HLA-A, SHBG, MAGEH1, TM4SF4, DPF2, ADGRL2, SARDH, RPS20, KCNH3, AFF4, CNR1, HSPA14, LRRC66, PRELID3A, MSRB2, SLC26A6, DEPDC1, ORMDL3, MAML3, DTNBP1, EFHD1, RPS12, MRPS6, PPP1R7,
PIF1, NUMA1, MLC1, LCMT1, SPNS2, PDE11A, CCN5, C12orf43, CYTH4, L3MBTL4, BCAS2, CCKBR, DNER, GNG11, POC5, OLFML2B, PFKFB4, MMS22L, WASHC1, CYP20A1, SLC16A8, TMEM100, ABLIM2, PDGFB, FAM76B,
STX1B, LIFR, GFM2, PDZK1IP1, SLC9A6, AFDN, TTC3, MELK, PAH, FUNDC1, ERBB2, SLC52A2, UBASH3B, SLC22A13, TMA16, CDKN2B, USP25, TFAP2A, SIX1, MEIS2, HPCAL1, ITGB6, ENTPD6, EXOC7, SLC9A5,
GPN2, RECQL4, RGS1, ELL3, GSTM4, TRAPPC2, RAPGEF4, SDCBP, ALKBH5, SEMA3A, ZNF24, NPTX1, PLA2G10, RAB2A, ETV3, CACNA1H, NUTF2, RBL1, CPB1, NEU2, MUC5B, STIL, UNC5A, A4GNT, SOX14,
GPT, TMEM213, GPR87, SLC4A10, MPO, MAN1A1, DPH6, COL7A1, RNF167, IGFBP6, SPEF2, CCL22, PIN4, AGPAT4, GTF2H2, DCPH1, TMEM234, CYP4F8, APLNR, ASPH, PPM1D, GSTM5, VPS26B, CAVIN2, SI,
LRRN4, TOMM70, TASL, NFE2L2, PRRX1, ARPP19, ATP2B4, SNRNP27, KLK5, ERLIN2, GLG1, SHROOM2, BARX1, IHH, EMP2, ETAA1, SLC27A2, ERP29, LPAR5, P3H1, PANX3, PHYHIPL, CD200R1, GET4, SLC9A9,
RRP36, P2RY1, IRX4, ARHGEF39, TIGD3, TCAF2, MATCAP2, IAPP, CETN1, ACAP1, MOCOS, HSD17B2, POLD3, ARL6IP1, FOXG1, TRIM42, ACTG1, TNFRSF12A, TSTD1, DGKB, AIF1L, VPS41, CDH23, CNOT4, SINHCAF,
SLC16A4, TMEFF1, KLHL15, PXN, SCRG1, ERBB4, C5orf63, FANCA, ADAT1, PIK3R1, CRIPTO, CRTAC1, ATP8A1, LOC100129361, C2orf80, SBNO1, TMEM125, DPYSL4, ZNF691, SKI, CYBC1, DDAH2, TOR4A, RNF139, TTLL12,
PLA2R1, YBX2, PRKCI, GASK1B, FGF4, CYSRT1, TRIM38, ALCAM, NPFFR2, SYNCRIP, NUDT22, GADD45A, PLAAT3, CKAP2L, MROH6, NKAIN3, KRT25, TRMT9B, PDZRN3, OMG, CYB561A3, ATP6V0A4, CDK2AP1, TRERF1, FNDC3A,
IDS, ILKAP, SAMD4A, AASDHPPT, ADCY2, NETO1, OR51D1, DLX2, DCTD, ROBO2, DDRGK1, IL16, RNF208, PHLDB1, LIME1, ATP6V1D, GPR84, MTBP, GOLT1A, SORCS1, ARNT2, MFAP1, ADGRA3, ZNF202, DLG1
